ZNF707 (zinc finger protein 707)
Homo sapiens, ChEA3 tissue library, osteoblast

Content: genes co-expressed with the factor in samples of this tissue

Co-expressed genes (300):
ASPHD1, MYT1L, C1orf115, RP11-467J12.4, CA11, NFKBIB, DNAAF1, H2BC26, SPACA6, CTB-159G17.3, HLA-V, FAM153A, CDHR4, OR1X1P, RHBG, RASSF3, NET1, ZNF354B, MORN3, TSLIG3C, CENPB, NECTIN4-AS1, MYOZ3, IGHVII-30-43, MEFV,
CCL5, PRSS27, GDF11, USHBP1, HINT3, CABP4, TSR2, CREB3L3, GUCY2EP, ESF1, PSMC3IP, RP11-566K19.12, PALM3, RP11-2I17.1, CACNG8, SLC9A4, TAF15, AL354828.2, UPF3B, XKR4, CEACAM22P, TCEAL2, OR4C3, HYAL4, LCN8,
C22orf46P, IFT54, CDH12, FAM74A4, VSIG1, PLEKHA4, RP11-814E24.1, DUX4L19, PSMG4, NSRP1, SVOPL, EIF4E1B, HIRIP3, GRAP2, DRC8, PABIR3, SAP18, DCX, GPR82, TCEANC2, GPS2, ZSWIM9, MFAP1, MAS1, AC007347.1,
CTB-134H23.3, LDHBP1, LRG1, CSF2RA, BBLN, FBXW4, LAIR1, TAF3, HMGN5, CHCHD7, GEMIN6, ZNF157, SIGLEC10, NUDT16, ARHGAP11A, CEACAM1, HTR3E, GSG1L, PDCD6IPP2, SIAE, POU2AF1, CA14, SPATA21, RP11-231P20.2, TMBIM7P,
PCDH11Y, ARL5C, STAP2, ACSL6, SLC5A5, BORCS8, AC110926.4, XKR9, MS4A10, CASP16P, ALDH1L1, SH2D3A, CDK11B, TCF23, MARVELD3, C15orf40, CIMIP5, ACKR2, WDR74, PYHIN1, AC131263.1, PCNPP2, C1orf210, OLA1P2, CCDC88B,
PIWIL3, AC005086.2, MAP3K15, CTC-281F24.3, SCRT2, AC243687.1, BCL2L2, P2RX5-TAX1BP3, ADIPOQ, C9orf85, NSG1, ZNF326, HNRNPH3, RPS19, GABRG3, PRB1, CCDC13, NDUFV3, KBTBD12, CYTH4, AC011380.8, GXYLT1, TCEAL3, KCNJ6, SYP,
AC109486.1, IGHG1, LRRC69, CACNA1F, CRYBB2P1, COX6B2, FOXA2, UTP11, SLC34A1, CTD-3088G3.8, RBM22P2, RP11-483E23.2, ELOC, AC093826.1, CWC27, CCR4, SNX8, RP11-492D6.3, CTRC, RND2, MOCS2, SLC11A1, SPIB, ZC3H8, MYO3B,
RP11-216M21.1, BTBD17, ELAVL4, RP11-58E21.1, RPLP1, DAND5, EPB41L4A, FBXO48, GPATCH4, TMEM105, AP4S1, SEC14L3, CFAP92, IK, AKR1D1, ANKDD1A, CD33, RASGRP3, SAG, CCDC34, LIPT1, TRAK2, WDR43, COA8, RP4-701O16.5,
STUM, RRP8, ZNF101, RPS2, MYADML, SYF2, RBM47, PKP4, UBALD2, LIM2, TAF7L, PAIP2B, CYP4B1, UPB1, TUBD1, AC092933.4, MRPS5, BTNL9, HAMP, MTURN, BPIFA2, ROPN1B, RPUSD4, SYTL1, ZNF835,
RPS6P20, IKZF3, SCIMP, RAD51C, LCK, HMGB1P39, MROH7, TMEM266, GNG4, SNF8, YWHAQP5, AGBL2, SPIRE2, ANP32A, RPL37, SMIM10L1, ARHGAP11B, GAMT, RP11-362F19.2, AC073657.1, ANKRD62, ARHGAP45, PIGP, MYL6B, GNL1,
RND1, NDUFAF6, BAG1, MOGAT3, TRIM41, SCN2B, CIAO2A, TMA7, AC073065.3, ZRSR2, IGIP, HRAS, TRAPPC5, LRTOMT, ZNF428, SSX2B, PRAMEF7, CHAF1A, BNIP3P28, RPAIN, ADGRV1, FLT3LG, CCDC148, KLB, BRDT,
CTC-539A10.7, BAD, RPS6KA5, CMB9-22P13.1, RPL12, MYH16, C12orf60, HMCN2, RP11-66N5.2, MYO1F, SNRPF, RP11-153M7.3, RPS12, MROH5, ARL6IP4, DSCAML1, STARD10, RP11-390M11.1, KLHL6, SLC16A10, PSMD9, RIMS2, RAB11FIP4, NUDCD2, SLC4A1
